# Lipoic acid metabolism

Organism: Homo sapiens
Source: miEAA, KEGG mature

microRNAs (55):
hsa-miR-302e, hsa-miR-3609, hsa-miR-6887-3p, hsa-miR-6829-3p, hsa-miR-26b-5p, hsa-miR-302b-3p, hsa-miR-302d-3p, hsa-miR-6791-3p, hsa-miR-212-5p, hsa-miR-378a-5p, hsa-miR-5009-3p, hsa-miR-125a-3p, hsa-miR-4726-3p, hsa-miR-6890-3p, hsa-miR-6790-3p, hsa-miR-6764-5p, hsa-miR-526b-3p, hsa-miR-6878-3p, hsa-miR-1915-3p, hsa-miR-519d-3p, hsa-miR-5589-5p, hsa-miR-4284, hsa-miR-24-3p, hsa-miR-520e-3p, hsa-miR-373-3p,
hsa-miR-4757-5p, hsa-miR-335-5p, hsa-miR-17-5p, hsa-miR-4731-5p, hsa-miR-520c-3p, hsa-miR-6821-3p, hsa-miR-20b-5p, hsa-miR-302c-3p, hsa-miR-20a-5p, hsa-miR-6744-3p, hsa-miR-6506-5p, hsa-miR-520d-3p, hsa-miR-4772-3p, hsa-miR-6840-3p, hsa-miR-619-5p, hsa-miR-1304-3p, hsa-miR-372-3p, hsa-miR-3934-5p, hsa-miR-512-3p, hsa-miR-548ah-5p, hsa-miR-4796-3p, hsa-miR-106a-5p, hsa-miR-520a-3p, hsa-miR-520b-3p, hsa-miR-106b-5p,
hsa-miR-764, hsa-miR-640, hsa-miR-8057, hsa-miR-93-5p, hsa-miR-302a-3p
